Therapeutic Target Database, clinical trial target

Drugs by highest clinical status
Phase 1: Humantakinogene hadenovec; GNSC-001

Function: Anti-inflammatory antagonist of interleukin-1 family of proinflammatory cytokines such as interleukin-1beta/IL1B and interleukin-1alpha/IL1A. Protects from immune dysregulation and uncontrolled systemic inflammation triggered by IL1 for a range of innate stimulatory agents such as pathogens. {ECO:0000250|UniProtKB:P25085, ECO:0000269|PubMed:7775431}.
Synonyms: IL-1RN; IL-1ra; IRAP; ICIL-1RA; IL1 inhibitor; Anakinra
Gene: IL1RN
Target: Interleukin-1 receptor antagonist protein (IL1RN)
